# carbamoyl-phosphate synthase (ammonia) activity

Organism: Arabidopsis thaliana
Source: Gene Ontology annotations
Aspect: molecular function
Evidence codes: IBA biological aspect of ancestor; IEA electronic annotation; ISS sequence or structural similarity

Catalysis of the reaction: 2 ATP + hydrogencarbonate + NH4+ = 2 ADP + carbamoyl phosphate + 2 H+ + phosphate.

Genes annotated directly (1):
- CARB (carbamoyl phosphate synthetase B): enables, IEA; ISS; IBA

Identifier: GO:0004087
Synonyms: carbamoyl phosphate synthase (ammonia) activity
Parent terms: is a ligase activity, forming carbon-nitrogen bonds
